Organism: Homo sapiens
Source: miEAA, HMDD precursor

microRNAs (21):
hsa-mir-139, hsa-mir-99a, hsa-mir-100, hsa-mir-31, hsa-mir-125a, hsa-mir-92b, hsa-mir-141, hsa-mir-143, hsa-mir-133b, hsa-mir-145, hsa-mir-30a, hsa-mir-34a, hsa-mir-21, hsa-mir-135b, hsa-mir-96, hsa-mir-203a, hsa-mir-221, hsa-mir-200c, hsa-mir-183, hsa-mir-106a, hsa-mir-630

microRNA set: Carcinoma, Rectal
